Organism: Homo sapiens
Source: Harmonizome dataset DrugBank Drug Targets
Set type: drug
Association: protein-drug associations by manual literature curation
Measurement: association by literature curation

Genes (21):
ADRA1A, ADRA1B, ADRA1D, ADRA2A, ADRA2B, ADRA2C, ADRB1, ADRB2, ADRB3, CARTPT, CYP2A6, CYP2D6, DRD2, MAOB, SLC18A2, SLC22A3, SLC22A5, SLC6A2, SLC6A3, SLC6A4, TAAR1

Gene list: Amphetamine
An amphetamine, the parent of the class of amphetamines, having the structure 1-phenylpropan-2-amine. It exists as a racemate. (Chemical Entities of Biological Interest Ontology, CHEBI_2679)
Link: http://www.drugbank.ca/drugs/DB00182
